Organism: Homo sapiens
Source: DSigDB
Evidence: approved drug, PubChem bioassay activity

Targets (2):
- ABCB1 (ATP binding cassette subfamily B member 1)
- PLG (plasminogen): IC50 3.1 uM; IC50 11.5 uM

Compound: tranexamic acid
